Compound: OXYTOCIN
Species: Homo sapiens
Database: DSigDB
Evidence: text mining of abstracts

Genes named with it (69):
- ABCA1 (ATP binding cassette subfamily A member 1): PMID 22615888, 21139074, 22761429, 21175586, 24219627, 22913624
- ACP2 (acid phosphatase 2, lysosomal): PMID 23226511, 23226511, 24612105, 23356275, 25010721, 20687879
- ADCY8 (adenylate cyclase 8): PMID 24802736, 20797680, 24185041, 22564436, 24180662
- AGRP (agouti related neuropeptide): PMID 21514276, 22801496, 23211571, 24162946, 23469282
- AGT (angiotensinogen): PMID 22480425, 21755680, 21080106, 25009258, 23019939, 25043186
- AKR1B1 (aldo-keto reductase family 1 member B): PMID 21465671, 23515287, 22434086, 23225240, 22649380
- ARSD (arylsulfatase D): PMID 24685110, 23202136, 23506384, 23643748, 20018455, 22206823
- ATP8A2 (ATPase phospholipid transporting 8A2): PMID 22583056, 21666036, 20881098, 24373369, 22340013, 22525371
- AURKB (aurora kinase B): PMID 23872596, 24133265, 24492838, 23863409, 20926803, 19540855
- AVPR1A (arginine vasopressin receptor 1A): PMID 21750583, 21668734, 22697114, 23656585, 23500897, 23500897
- BDNF-AS (BDNF antisense RNA): PMID 24647525, 22969726, 21080106, 24373369, 22252786, 19825909
- BRD2 (bromodomain containing 2): PMID 21377299, 22281079, 21123938, 23354086, 21441053, 23530032
- CCK (cholecystokinin): PMID 21827554, 23913275, 24730419, 20610562, 20088909, 20332196
- CNR1 (cannabinoid receptor 1): PMID 23417606, 21988161, 22917880, 24342802, 23875874
- CRH (corticotropin releasing hormone): PMID 21387128, 20308532, 19948175, 21846798, 21396386, 20631004
- CYREN (cell cycle regulator of NHEJ): PMID 24912146, 24297883, 23074247, 24277856, 23219972
- CYSLTR2 (cysteinyl leukotriene receptor 2): PMID 24248349, 24567782, 23628372, 23935101, 20080869
- DDR2 (discoidin domain receptor tyrosine kinase 2): PMID 20018455, 23627666, 23360268, 23360268, 24359174, 22434086
- EDN1 (endothelin 1): PMID 20093083, 22727353, 20929120, 20929120, 21159956, 23863409
- EGF (epidermal growth factor): PMID 22936789, 24916153, 20663860, 20663860, 24957967
- ENO1 (enolase 1): PMID 23219022, 23741542, 22703421, 24894566, 21199290, 21696071
- EREG (epiregulin): PMID 23762431, 20678985, 20678985, 23117133, 19897233, 24219627
- ESR1 (estrogen receptor 1): PMID 22687346, 24291055, 24308180, 24275011, 24631553, 21427217
- GCH1 (GTP cyclohydrolase 1): PMID 23762431, 24238615, 24118231, 22672503, 22732530, 21087661
- GGH (gamma-glutamyl hydrolase): PMID 24206398, 21166728, 20637739, 20816003, 24065593, 23012383
- GJA1 (gap junction protein alpha 1): PMID 21753195, 21753195, 21893931, 20624160, 19938175, 22564436
- HBB (hemoglobin subunit beta): PMID 23548219, 23969797, 20420283, 24250623, 22610801, 23543254
- HTR4 (5-hydroxytryptamine receptor 4): PMID 24912179, 21745546, 20638418, 24972084, 22251927, 23551660
- HTT (huntingtin): PMID 24769290, 23627786, 23731038, 23731038, 24373369, 21316367
- IFNAR1 (interferon alpha and beta receptor subunit 1): PMID 21741363, 23774660, 22014522, 20729875, 19840865, 23680380
- IGFBP1 (insulin like growth factor binding protein 1): PMID 20433701, 21338795, 21700021, 22967437, 24999471, 21996578
- IL6 (interleukin 6): PMID 23724151, 20368478, 20826731, 20826731, 20012748, 24719522
- INS (insulin): PMID 22419018, 21154196, 24206398, 20008042, 21294648, 21999197
- ISYNA1 (inositol-3-phosphate synthase 1): PMID 19932725, 21744319, 21995792, 22525371, 20934529, 24839076
- KISS1 (KiSS-1 metastasis suppressor): PMID 23550008, 21387128, 21810945, 21363933, 23638144, 23638144
- KNG1 (kininogen 1): PMID 20205280, 21123816, 23527896, 22186872, 22672743, 24373874
- LDHA (lactate dehydrogenase A): PMID 22504012, 22044052, 22406244, 23759027, 23759027, 23159205
- LEP (leptin): PMID 20036647, 23527232, 23298261, 22008455, 22872688, 20156441
- LNPEP (leucyl and cystinyl aminopeptidase): PMID 23177092, 24389591, 24612105, 24612105, 24612105, 21848647
- MAPK3 (mitogen-activated protein kinase 3): PMID 24133265, 22615888, 21363933, 24523339, 20382690, 20080869
- MC4R (melanocortin 4 receptor): PMID 20220015, 20345736, 20345736, 23485805, 23485805, 24773343
- MPO (myeloperoxidase): PMID 19628229, 23953571, 25104981, 19931575, 23458943
- MTOR (mechanistic target of rapamycin kinase): PMID 20933028, 21732407, 23410756, 23537079, 24198165
- NONO (non-POU domain containing octamer binding): PMID 20163519, 20466399, 21531390, 22502839, 24709115, 25009457
- NPY (neuropeptide Y): PMID 21514276, 20351287, 20308532, 22540857, 22369786, 23830249
- NR3C1 (nuclear receptor subfamily 3 group C member 1): PMID 23380532, 22981834, 20403087, 24246737, 23860125, 20888890
- OPTN (optineurin): PMID 23724151, 21679152, 20929120, 20929120, 23115348, 23115348
- OXT (oxytocin/neurophysin I prepropeptide): PMID 22997507, 22373652, 21540286, 20026620, 24614336, 23579082
- OXTR (oxytocin receptor): PMID 24785879, 23624810, 23734094, 21225271, 20732312, 23676375
- P2RY2 (purinergic receptor P2Y2): PMID 22340013, 22341671, 22341671, 22341671, 21749372, 21519396
- PGAP1 (post-GPI attachment to proteins inositol deacylase 1): PMID 21893160, 24171771, 20141571, 20141572, 22278094, 21881219
- PGR (progesterone receptor): PMID 22079582, 23971190, 24947860, 24308180, 21700021, 23748180
- PLXNA3 (plexin A3): PMID 20433368, 20708236, 20969650, 21748313, 21959071, 20604776
- POMC (proopiomelanocortin): PMID 22856618, 20643112, 19889866, 22623919, 21555332, 21936687
- PPT1 (palmitoyl-protein thioesterase 1): PMID 22632469, 22969726, 21087661, 22632474, 22018479, 20026211
- PRDX2 (peroxiredoxin 2): PMID 24148809, 19304867, 22190926, 23043391, 22356163, 20089907
- PRL (prolactin): PMID 20456600, 20733016, 23523775, 21094649, 19699498, 21677274
- PTGS1 (prostaglandin-endoperoxide synthase 1): PMID 24481966, 19443143, 21129864, 21816851, 21816851, 23691948
- REG3A (regenerating family member 3 alpha): PMID 24450367, 22540857, 22188490, 23605441, 23574175, 24373874
- SCN5A (sodium voltage-gated channel alpha subunit 5): PMID 24753913, 20210845, 21822907, 21848647, 22281079, 21130036
- SLC25A20 (solute carrier family 25 member 20): PMID 22178035, 20381326, 20235093, 21546770, 21546770, 20700536
- SLC6A3 (solute carrier family 6 member 3): PMID 21917814, 22238092, 20433904, 21382355, 23349753, 25001970
- SST (somatostatin): PMID 20041981, 21166728, 20600426, 20637739, 22186872, 21241668
- TACR2 (tachykinin receptor 2): PMID 22559122, 21675993, 22878524, 21095063, 23731038, 21749372
- THOC1 (THO complex subunit 1): PMID 24216122, 21353540, 19589349, 22286791, 22592192, 24044974
- TNF (tumor necrosis factor): PMID 19628229, 20144509, 23312812, 20207018, 20207018, 20012748
- TRH (thyrotropin releasing hormone): PMID 21677274, 20737594, 20554860, 22558467, 20444939, 23012383
- VIP (vasoactive intestinal peptide): PMID 24486962, 21437658, 21061153, 23830249, 23851261, 24251562
- ZRSR2 (zinc finger CCCH-type, RNA binding motif and serine/arginine rich 2): PMID 22651925, 24713168, 22632474, 20631004, 20631004, 20026211
